regulation of synaptic membrane adhesion
Homo sapiens, miEAA, miRPathDB GO Biological process mature

microRNAs (1):
- hsa-miR-200a-3p
